Gene set: SCF ubiquitin ligase complex (GO:0019005)
Species: Caenorhabditis elegans
Database: WormEnrichr library GO Cellular Component 2018
Set type: genes annotated to a Gene Ontology cellular component

Genes (17):
- cks-1 (Cyclin-dependent kinases regulatory subunit)
- skpt-1 (F-box domain-containing protein)
- cul-6 (Cullin-6)
- spsb-1 (B30.2/SPRY domain-containing protein;SPRY domain-containing SOCS box protein 1;SPRY domain-containing SOCS box protein 4)
- skr-10 (Skp1-related protein)
- B0564.6 (F-box domain-containing protein)
- fbxl-3 (Putative RNA-binding protein EEED8.10)
- cul-1 (Cullin-1)
- Y71G12B.27 (Cyclin-dependent kinases regulatory subunit)
- fbxl-2 (F-box domain-containing protein)
- fbxl-1 (F-box/LRR-repeat protein fbxl-1)
- Y53G8AR.8 (ATP synthase subunit s-like protein)
- skr-2 (Skp1-related protein)
- fsn-1 (F-box/SPRY domain-containing protein 1)
- rbx-1 (RING-box protein 1)
- spsb-2 (SPRY domain-containing SOCS box protein 1)
- rbx-2 (RING-box protein 2)
